Structure: primitive collecting duct
Species: Mus musculus
Database: Alliance of Genome Resources curated wild-type expression
Identifier: EMAPA:17646
Parent terms: part of metanephros
Child terms with annotated genes: ureteric tip (1096); ureteric trunk (1131)
Aspect: anatomical structure
Further genes annotated only to more specific terms: 1268

Genes expressed here (76):
- Cux1 (cut-like homeobox 1): (TS21, RNA in situ) PMID:8840273
- Esrp1 (epithelial splicing regulatory protein 1): (TS20, RNA in situ) PMID:23233200
- Bmpr1b (bone morphogenetic protein receptor, type 1B): (TS20, RNA in situ) PMID:7750489
- Ywhae (tyrosine 3-monooxygenase/tryptophan 5-monooxygenase activation protein, epsilon polypeptide): (TS20, RNA in situ) PMID:7750640
- Clu (clusterin): (TS20, RNA in situ)
- Cdkn2a (cyclin dependent kinase inhibitor 2A): (TS20, immunohistochemistry) PMID:35159350
- Smad2 (SMAD family member 2): (TS21, immunohistochemistry) PMID:15342483; (TS20, immunohistochemistry) PMID:15342483
- Pcnt (pericentrin (kendrin)): (TS20, RNA in situ) PMID:21491542
- Efnb2 (ephrin B2): (TS20, knock-in reporter) PMID:11729236
- Ret (ret proto-oncogene): (TS20, immunohistochemistry) PMID:23537899; (TS20, RNA in situ) PMID:28993400; 3 more
- Traf7 (TNF receptor-associated factor 7): (TS21, immunohistochemistry) PMID:40650197
- Gata2 (GATA binding protein 2): (TS20, knock-in reporter) PMID:15542836
- Pkd2 (polycystin 2, transient receptor potential cation channel): (TS21, immunohistochemistry) PMID:10409293
- Mdk (midkine): (TS20, immunohistochemistry) PMID:19521555
- Cldn6 (claudin 6): (TS20, RNA in situ)
- Mtap (methylthioadenosine phosphorylase): (TS20, RNA in situ) PMID:21491542
- Smad7 (SMAD family member 7): (TS20, RNA in situ)
- Ctxn3 (cortexin 3): (TS21, RNA in situ)
- Shh (sonic hedgehog signaling molecule): (TS20, RNA in situ)
- Emx2 (empty spiracles homeobox 2): (TS20, RNA in situ) PMID:18358465; (TS20, RNA in situ) PMID:12783789; 2 more
- Eda2r (ectodysplasin A2 receptor): (TS21, immunohistochemistry) PMID:40650197
- Igfbp2 (insulin-like growth factor binding protein 2): (TS21, RNA in situ)
- Pcdh19 (protocadherin 19): (TS20, RNA in situ) PMID:16682261
- Npnt (nephronectin): (TS21, RNA in situ) PMID:11470831; (TS20, RNA in situ) PMID:21491542; 1 more
- Miox (myo-inositol oxygenase): (TS21, immunohistochemistry) PMID:11880337; (TS21, RNA in situ) PMID:11880337
- Lama1 (laminin, alpha 1): (TS20, RNA in situ); (TS20, RNA in situ) PMID:21491542
- Wfdc2 (WAP four-disulfide core domain 2): (TS20, RNA in situ)
- Fmn1 (formin 1): (TS21, RNase protection) PMID:7517224
- Aqp2 (aquaporin 2): (TS21, immunohistochemistry) PMID:40650197
- Pax2 (paired box 2): (TS20, immunohistochemistry) PMID:9697851; (TS20, immunohistochemistry) PMID:1311084; 3 more
- Col18a1 (collagen, type XVIII, alpha 1): (TS20, RNA in situ); (TS20, immunohistochemistry) PMID:36623578
- Cnbp (cellular nucleic acid binding protein): (TS20, RNA in situ)
- Brwd1 (bromodomain and WD repeat domain containing 1): (TS20, immunohistochemistry) PMID:12889071
- Stra6 (stimulated by retinoic acid gene 6): (TS21, RNA in situ) PMID:9203140; (TS20, RNA in situ) PMID:9203140
- Cthrc1 (collagen triple helix repeat containing 1): (TS20, RNA in situ); (TS20, RNA in situ) PMID:21491542
- Klf6 (Kruppel-like transcription factor 6): (TS20, RNA in situ) PMID:11472850
- Lamb1 (laminin B1): (TS20, RNA in situ) PMID:21491542
- Hoxa10 (homeobox A10): (TS20, RNA in situ) PMID:7862151
- Cdh16 (cadherin 16): (TS20, RNA in situ) PMID:10473139
- Sall4 (spalt like transcription factor 4): (TS20, immunohistochemistry) PMID:23825698
- Pid1 (phosphotyrosine interaction domain containing 1): (TS21, RNA in situ)
- Slc25a13 (solute carrier family 25 (mitochondrial carrier, adenine nucleotide translocator), member 13): (TS20, RNA in situ)
- Lhx1 (LIM homeobox protein 1): (TS20, RNA in situ) PMID:18358465
- Trib1 (tribbles pseudokinase 1): (TS21, RNA in situ) PMID:18593568
- Pcna (proliferating cell nuclear antigen): (TS20, immunohistochemistry) PMID:15342483
- Calb1 (calbindin 1): (TS21, immunohistochemistry) PMID:18358465
- Cd24a (CD24a antigen): (TS20, RNA in situ); (TS20, RNA in situ) PMID:21491542
- Cdh1 (cadherin 1): (TS20, immunohistochemistry) PMID:9152004; (TS20, immunohistochemistry) PMID:28993400; 1 more
- Dtna (dystrobrevin alpha): (TS21, immunohistochemistry) PMID:15261837
- Adamts16 (ADAM metallopeptidase with thrombospondin type 1 motif 16): (TS20, RNA in situ) PMID:31242448
- Pnpla6 (patatin-like phospholipase domain containing 6): (TS21, RNA in situ) PMID:10640712
- Cd44 (CD44 antigen): (TS21, immunohistochemistry) PMID:10926769
- Ca9 (carbonic anhydrase 9): (TS20, immunohistochemistry) PMID:16719910
- Dact2 (dishevelled-binding antagonist of beta-catenin 2): (TS20, RNA in situ) PMID:20685821
- Fgfr2 (fibroblast growth factor receptor 2): (TS20, RNA in situ) PMID:16216236; (TS20, RNA in situ) PMID:1667382; 1 more
- Arl2bp (ADP-ribosylation factor-like 2 binding protein): (TS20, RNA in situ)
- Krt8 (keratin 8): (TS20, immunohistochemistry) PMID:36623578
- Gata3 (GATA binding protein 3): (TS20, RNA in situ) PMID:16216236
- Dkk1 (dickkopf WNT signaling pathway inhibitor 1): (TS20, RNA in situ) PMID:20144607
- Smu1 (smu-1 suppressor of mec-8 and unc-52 homolog (C. elegans)): (TS20, RNA in situ)
- Msx1 (msh homeobox 1): (TS20, RNA in situ)
- Epcam (epithelial cell adhesion molecule): (TS20, immunohistochemistry) PMID:18025791
- Sdk2 (sidekick cell adhesion molecule 2): (TS20, immunohistochemistry) PMID:15213259
- Wnt7b (WNT family member 7B): (TS20, RNA in situ)
- Wnt11 (WNT family member 11): (TS20, RNA in situ) PMID:12783789
- Sdk1 (sidekick cell adhesion molecule 1): (TS20, immunohistochemistry) PMID:15213259
- Phc1 (polyhomeotic 1): (TS20, RNA in situ)
- Stc1 (stanniocalcin 1): (TS20, immunohistochemistry) PMID:11146507; (TS21, immunohistochemistry) PMID:11146507
- Gfra1 (glial cell line derived neurotrophic factor family receptor alpha 1): (TS20, RNA in situ) PMID:9697851; (TS21, RNA in situ)
- Rps6ka6 (ribosomal protein S6 kinase A6): (TS20, RNA in situ); (TS20, RNA in situ) PMID:21491542
- Cer1 (cerberus 1, DAN family BMP antagonist): (TS20, RNA in situ) PMID:22114682
- Bmp7 (bone morphogenetic protein 7): (TS20, immunohistochemistry) PMID:20375015; (TS20, RNA in situ) PMID:8799147; 2 more
- Smad1 (SMAD family member 1): (TS21, immunohistochemistry) PMID:15342483; (TS20, immunohistochemistry) PMID:15342483
- Ca12 (carbonic anhydrase 12): (TS20, immunohistochemistry) PMID:16719910
- Ros1 (Ros1 proto-oncogene, receptor tyrosine kinase): (TS21, RNA in situ) PMID:1638975
- Hoxb7 (homeobox B7): (TS20, RNA in situ) PMID:1983116
